# G protein-coupled receptor signaling pathway

Organism: Danio rerio
Source: ZFIN single-gene phenotypes, by affected structure or process
Aspect: biological process

The series of molecular signals initiated by a ligand binding to its receptor, in which the activated receptor promotes the exchange of GDP for GTP on the alpha-subunit of an associated heterotrimeric G-protein complex. The GTP-bound activated alpha-G-protein then dissociates from the beta- and gamma-subunits to further transmit the signal within the cell. The pathway begins with receptor-ligand interaction, and ends with regulation of a downstream cellular process. The pathway can start from the plasma membrane, Golgi or nuclear membrane.

Genes whose perturbation gives this phenotype (1):
- necab2 (N-terminal EF-hand calcium binding protein 2): (increased occurrence) necab2<s4301/s4301> ZDB-PUB-220802-2

Identifier: GO:0007186
Synonyms: G protein coupled receptor protein signaling pathway; G protein coupled receptor protein signalling pathway; G-protein coupled receptor protein signal transduction; G-protein coupled receptor protein signaling pathway; G-protein coupled receptor signalling pathway; G-protein-coupled receptor protein signalling pathway
Parent terms: is a signal transduction
Child terms with annotated genes: phospholipase C-activating G protein-coupled receptor signaling pathway (1); G protein-coupled serotonin receptor signaling pathway (1)
